# no rectum

Organism: Caenorhabditis elegans
Source: WormBase phenotype annotations

Animals lack the passage connecting the posterior intestine to the rectal valve.

Genes whose perturbation gives this phenotype (6):
- glp-1 (glp-1/Notch intracellular domain): (allele) WBPaper00001423
- lin-12 (lin-12/Notch intracellular domain): (allele) WBPaper00001423
- ehn-2: (allele) WBPaper00001423
- sel-8 (Protein lag-3): (RNAi) WBPaper00004207
- lag-2 (Protein lag-2): (allele) WBPaper00001423
- lag-1 (Suppressor of hairless protein homolog): (allele) WBPaper00001423

Identifier: WBPhenotype:0001098
Parent terms: is a rectal morphology variant
